# PMC8724844-bt-30-1-98-supple2.xlsx-Hallmark pathways-RELB RELB

Organism: Homo sapiens
Source: Enrichr library Rummagene transcription factors
Set type: gene sets mined from supplementary tables of open-access papers
Resource: https://rummagene.com/

Genes (51):
- CDH2 (cadherin 2)
- KIF4B (kinesin family member 4B)
- PWP1 (PWP1 homolog, endonuclein)
- RAD51AP1 (RAD51 associated protein 1)
- PLSCR1 (phospholipid scramblase 1)
- KIF4A (kinesin family member 4A)
- SH3GL2 (SH3 domain containing GRB2 like 2, endophilin A1)
- AGR2 (anterior gradient 2, protein disulphide isomerase family member)
- PTPN11 (protein tyrosine phosphatase non-receptor type 11)
- TNFAIP3 (TNF alpha induced protein 3)
- EDN1 (endothelin 1)
- PLPP3 (phospholipid phosphatase 3)
- NAMPT (nicotinamide phosphoribosyltransferase)
- GPX3 (glutathione peroxidase 3)
- RTN4RL1 (reticulon 4 receptor like 1)
- IRF9 (interferon regulatory factor 9)
- SVIL (supervillin)
- VTN (vitronectin)
- ACHE (acetylcholinesterase (Yt blood group))
- IER3 (immediate early response 3)
- PGK2 (phosphoglycerate kinase 2)
- IRF8 (interferon regulatory factor 8)
- PEX6 (peroxisomal biogenesis factor 6)
- ATP5MC1 (ATP synthase membrane subunit c locus 1)
- GADD45B (growth arrest and DNA damage inducible beta)
- ALDH9A1 (aldehyde dehydrogenase 9 family member A1)
- DTX2 (deltex E3 ubiquitin ligase 2)
- ECH1 (enoyl-CoA hydratase 1)
- ANK1 (ankyrin 1)
- RAB31 (RAB31, member RAS oncogene family)
- CD44 (CD44 molecule (IN blood group))
- CDKN2B (cyclin dependent kinase inhibitor 2B)
- NEXN (nexilin F-actin binding protein)
- F10 (coagulation factor X)
- BIRC8 (baculoviral IAP repeat containing 8)
- CDC27 (cell division cycle 27)
- B3GAT3 (beta-1,3-glucuronyltransferase 3)
- CNOT4 (CCR4-NOT transcription complex subunit 4)
- PEX16 (peroxisomal biogenesis factor 16)
- POLD4 (DNA polymerase delta 4, accessory subunit)
- XIAP (X-linked inhibitor of apoptosis)
- CDKN2A (cyclin dependent kinase inhibitor 2A)
- VDR (vitamin D receptor)
- ME1 (malic enzyme 1)
- GAPDH (glyceraldehyde-3-phosphate dehydrogenase)
- TPD52 (tumor protein D52)
- NPM1 (nucleophosmin 1)
- LGMN (legumain)
- PPARD (peroxisome proliferator activated receptor delta)
- VNN1 (vanin 1)
- SERPINH1 (serpin family H member 1)

Study: PMC8724844
